Camk2a
Mus musculus, miEAA, miRTarBase mature

microRNAs (9):
mmu-miR-136-5p mmu-miR-148b-3p mmu-miR-146a-5p mmu-miR-758-3p mmu-miR-148a-3p mmu-miR-152-3p mmu-miR-541-5p mmu-miR-340-5p mmu-miR-146b-5p
